Gene set: GOBP_NEGATIVE_REGULATION_OF_HEMATOPOIETIC_STEM_CELL_DIFFERENTIATION
Species: Mus musculus
Database: MSigDB 2026.2.Mm, GO biological process
Description: negative regulation of hematopoietic stem cell differentiation
Exact source: GO:1902037

Members (5):
- Hspa9 (heat shock protein family A (Hsp70) member 9)
- N4bp2l2 (NEDD4 binding protein 2-like 2)
- Nfe2l2 (nuclear factor, erythroid derived 2, like 2)
- Tcf15 (transcription factor 15)
- Tmsb4x (thymosin, beta 4, X chromosome)
